microRNA set: Uggt2
Species: Mus musculus
Database: miEAA, miRTarBase mature

microRNAs (6):
- mmu-miR-1249-3p
- mmu-miR-34b-5p
- mmu-miR-466f-3p
- mmu-miR-466q
- mmu-miR-467f
- mmu-miR-669c-3p
